Organism: Rattus norvegicus
Source: Alliance of Genome Resources disease annotations
Evidence codes: IEA electronic annotation

Associated genes (1):
- Gabbr2 (gamma-aminobutyric acid type B receptor subunit 2): implicated via orthology, IEA based on GABBR2 (Hsa)

Disease: developmental and epileptic encephalopathy 59
A developmental and epileptic encephalopathy characterized by severe global developmental delay and onset of seizures in the first months of life that has material basis in heterozygous mutation in the GABBR2 gene on chromosome 9q22.
Identifier: DOID:0080291
Synonyms: DEE59; early infantile epileptic encephalopathy 59; EIEE59
Parent terms: is a early infantile epileptic encephalopathy; is a autosomal dominant disease; is a developmental and epileptic encephalopathy
